11861292-Table4
Homo sapiens, Harmonizome dataset GeneSigDB Published Gene Signatures

Study: PMID:11861292
Link: http://genesigdb.org/genesigdb/signaturedetail.jsp?signatureId=11861292-Table4
Set type: PubMedID
Association: gene-PubMedID associations by PubMedID of publication reporting gene signature
Measurement: association by data aggregation

Genes (44):
A2M, AIF1, ALDH1A1, APOC1, APOE, AXL, CD163, CD27, CD72, CD99, CDK8, CEBPD, COL1A2, CTSH, CXCL12, DEFA1B, DPYSL2, ELANE, GLDC, GP5, HHEX, HNMT, IGF2BP3, ITGA2B, ITGB2,
LCN2, LIPA, LST1, LYZ, MRC1, MSX1, PF4, PF4V1, PLA2G7, PRKAR2B, PYGL, RNASE6, S100A12, S100A9, SMPDL3A, SYK, TCF7, VCAM1, WNT10B
